# hsa-miR-548ak

Organism: Homo sapiens
Source: Harmonizome dataset TargetScan Predicted Conserved microRNA Targets
Set type: microRNA
Association: target gene-microRNA associations predicted using conserved miRNA seed sequences
Measurement: association by computational motif search

Genes (664):
U2AF2, DBI, MAB21L2, ANKH, NR3C2, NTF3, WDR47, HECA, LACTB2, ARHGAP42, ME1, SRI, SDF4, NOTUM, ZDHHC20, NFAT5, CECR2, BEND7, MOSPD1, SETD2, UQCRB, BTG2, GPR155, OAZ1, PRRC1,
CLIP4, NCOA5, CCDC117, ACTN4, ADGRB3, RALA, IGSF11, UBE2A, LEF1, PPARG, SON, LRRC4B, TOLLIP, RHOT1, ARID2, MAPK6, EPHA3, CSNK1E, ATXN2, HMGN2, ACSL6, POPDC1, RETREG1, STYX, TOR1AIP1,
BTC, TMEM135, LRRTM3, MAST3, KLF15, NFKB1, RAB1A, BCL2L2, CELF1, MIDEAS, CCNB1, ANKRD10, ANAPC1, SPTBN1, TCF12, TLK2, METAP1, CCNT2, DDIT4, RALGPS1, RPS6KA6, NRXN1, GCC2, FOXA1, TCEAL8,
SH3BGRL, MIER1, TAF4, BTG3, PIGX, MYCN, UBE4A, CBX3, C6orf89, TUT7, ACAP2, C8orf34, RHOBTB1, MAML1, DLGAP2, FCGR2B, PREX1, LARP4, CHD9, MKRN2, MMUT, NAA15, PIAS3, ZNF654, TMF1,
ATXN2L, MRPS23, CEP120, RESF1, LHX2, NIPA2, LRP1B, MECP2, FAM114A1, GRB10, TCAF1, SMCHD1, RGPD4, POLR2H, PIAS1, CNIH1, SPOCK3, SLC6A14, FZD7, MKLN1, GNPTAB, ARMCX3, PARP8, KLHL36, RGPD8,
PITX2, HTR4, FAM135A, PRKCI, LMX1A, ZNF608, MBNL2, IRS1, TXLNG, LRIG1, SOX5, GNA13, CCNA2, SOX18, PPP1R27, PAIP2B, ILF3, SEMA3C, SPAG9, FAM193B, TTC13, ATXN7, AHSA2P, ANP32B, FLT1,
RRAGD, KLF9, PTPRG, THSD7A, PPP1R2, ZBTB11, FLRT3, TOMM20, OSBPL2, PROM1, PXDN, UGDH, NAV3, SREK1, CAMSAP2, ADARB1, SLC24A3, CNR1, EP300, FAM133A, ZDHHC21, HMBOX1, LYSMD4, SRSF3, NEGR1,
CDH17, HIVEP2, ELL2, S1PR1, CYP3A4, RIMS1, XPNPEP3, ASXL2, DIS3, ZCCHC10, DSTN, MAGT1, DMC1, RGS7BP, PIGW, FLYWCH2, SAMTOR, ABHD2, ADK, ZNF395, ASCL1, KHSRP, PRPF40A, ADAMTS17, CHTOP,
NEDD4L, TRPC1, IVNS1ABP, BOD1L1, TRA2B, JAZF1, TOP2A, ZCCHC8, GABPA, MTF1, SLC30A5, SEC61A2, CCP110, SECISBP2L, ELOA, SFMBT2, IGSF3, CAV1, KRIT1, DLG5, ETF1, COMMD3-BMI1, TXNDC15, BMI1, MEIS2,
U2SURP, SESTD1, REV3L, ARL6IP6, PPP5C, RYR3, RMND5A, TNKS2, PRDM1, GTF2E2, PAPOLG, MAFB, BAZ2B, LSAMP, CEP350, MATR3, YME1L1, INTS6, KITLG, UBQLN2, ZNF503, HOXB8, BRD1, PLEKHA8, SH2D1A,
CDC42BPB, NUDT21, WASF2, PROSER1, VPS26A, TIFAB, TMED7, ZFTA, PRKAA1, MCC, INSM1, DOCK2, TFAP2A, ADAMTS9, TCF24, CRACD, TMEM255A, SERINC5, NLK, EGR1, ZFYVE26, BRD3, PPP3R1, DVL3, CHD5,
RASSF8, FAXC, DUSP7, SLC1A3, LRP2, FMNL2, JARID2, GPD2, ZCCHC14, GRIP1, CEP19, OSR1, TIMM17A, IL7, EEA1, FAM13B, PPP4R4, PRNP, CISD2, SMOC2, LY75, CPSF6, RAB6B, SUPT7L, CD81,
PGCKA1, NEFM, SOX14, HLTF, KCMF1, UBE2K, RGMB, NOL4, DIP2B, CNTLN, IPO11, CLEC4D, TM9SF3, ADAMTS1, MAPRE1, RAB2A, HOXB3, PEX11B, ACSL3, MEX3D, TADA1, FLVCR2, RAB11A, SEL1L3, SERBP1,
CDS1, CDIN1, CCNG2, SMAD1, SIX4, BRWD1, FGF5, PLPP5, ARCN1, PTGFRN, PEX3, HNRNPDL, CLCA2, IL11, C6orf120, RHOBTB3, UBE2D2, RIC1, IPMK, HYCC1, MAML3, N4BP2, CHURC1, NOVA1, GK,
DDX5, PDCD6, METTL8, PRKAG2, RFC5, AUTS2, SP3, FZD3, KCNJ3, CACNA2D3, CADM1, TMX3, FAT4, MBNL1, USP25, STAT3, CELF5, ZC3H6, TTC39C, SLC7A8, GATAD1, EPDR1, MPRIP, PSMG1, VDR,
LRRC56, ZSWIM6, CTDSPL2, NFYB, ANGEL2, GLYATL3, PRELID3B, OTUD6B, TNFRSF19, RHOQ, RAI14, KAT6A, BCL2L13, TNS1, RPGRIP1L, CSNK1D, REEP5, ARHGEF3, PPHLN1, FOXG1, ZIC1, HDAC4, MATN1, NDC1, PPM1L,
CAB39, ZFPM2, ATG13, TNRC6C, CDK6, FAM76B, MGAT4B, KLHDC10, SERTAD4, CCDC89, BTF3L4, OSBPL11, ATAD2, NAP1L1, MKX, LRRC8D, MBD2, PLCXD3, IGF2BP3, GAS7, XIAP, NOTCH2, ZNF200, LCP1, RAB7A,
ZEB2, BICRAL, NACC2, MAP2K4, PHTF2, CLCN5, PKD2, ZBTB44, SPCS2, CCNY, MBLAC2, TAOK3, STT3A, NUP50, KCNG3, EIF4H, ZMIZ1, DCUN1D3, CTCFL, SIK1, ALS2, DIAPH2, HEATR1, SIPA1L2, TMCC3,
CELF3, ANAPC16, PCLO, PDE4D, GSE1, GJC1, ZNF148, GULP1, BAX, PAXBP1, DLG3, FLRT2, PPP2R5E, ZFR, KDM5A, OTX2, TBC1D12, ZNF322, MTPN, ENPEP, IRF1, RFXAP, MIMS1, PLAT, HNRNPA2B1,
GOLGA3, PTP4A1, TFDP2, SELENOT, C9orf40, PPP2CA, KMT2C, HOMER1, MTDH, PPARGC1B, ETV1, MTMR6, EIF2S2, ANKIB1, FIGN, CRPPA, ANKRD17, ACVR2A, SOX11, STX7, WIPF1, SCN1A, HNRNPA3, EXOC5, BLOC1S2,
KCNQ5, MYO10, NHLH2, CAPN7, KLF3, CLCN4, PHF21A, CREBZF, YIPF5, RIC8B, THRAP3, LIMS1, CD274, TENM1, ZFHX3, DOT1L, L3MBTL4, TGFB2, IKZF1, CUX1, KPNA4, DUSP9, PRDM10, DPH6, SCD5,
BCLAF3, C2CD2, ZFAND5, TMTC1, CD44, ZNF518B, IPO5, FRS2, SLC31A1, TRAM2, STAG2, BCL9, PTCD3, C4orf46, ARHGAP26, ONECUT2, SYNCRIP, PTCH1, ALG9, MTCL2, INTS2, MAST4, MIER3, SLC7A11, ZMYND11,
TRAK2, TNKS, SCN3A, TSHZ2, SHISA2, ARHGEF6, G6PC1, KCNN3, DSC3, FRMPD4, PHLDA1, CHD7, GNAI3, USP46, BRWD3, ANKRD22, ELAVL1, ATP6V0A2, PHIP, LPIN1, PTPRJ, GOPC, SRCIN1, SETD1B, LPP,
RAB8B, IKZF2, RSBN1, FBXO32, TNRC6B, TOR1AIP2, ZBTB21, MAP4K4, MYT1L, CSNK1G1, MTPAP, ZBTB39, PBX2, PARM1, FAM53B, SLC25A30, SLC23A2, DYNC1LI2, SYT4, ZBTB34, UBASH3B, DCTN5, NCOA1, ITIH5, ATXN7L1,
PCGF3, MTMR3, ULK2, SLC5A3, GDNF, FAM168B, DCUN1D5, TNPO1, GPCPD1, MYO5A, MAFG, RUNX1T1, MAF, CACUL1, MCTP2, HBEGF, QKI, IL6ST, MGAT4A, DENND1B, E2F3, FNDC3B, ABCA5, GATAD2B, ING5,
C11orf87, CPLX2, ACVR2B, LIFR, THRB, KPNA1, SREK1IP1, VAPA, CAPRIN1, AP1S3, TCF4, BCL11B, ZNF831, DDHD1, DOCK3, DCP1A, DNAJC3, CCDC71L, RORA, PRTG, IGF1, TEAD1, GLIPR1, CCDC50, SMAD4,
NUS1, STRN, KLHL3, PCNX1, PURB, LCOR, ARK2N, SHANK2, PDE5A, USP37, HS2ST1, MED1, C1orf21, NFIA

Link: http://www.targetscan.org/cgi-bin/targetscan/vert_70/targetscan.cgi?mirg=hsa-miR-548ak
